Organism: Mus musculus
Source: TFLink, small- and large-scale evidence

Targets (3):
Ret, Stra8, Zbtb16

Transcription factor: Taf4b (TATA-box binding protein associated factor 4b)
